Organism: Homo sapiens
Source: Harmonizome dataset HMDB Metabolites of Enzymes
Set type: metabolite
Association: protein-metabolite associations by manual literature curation
Measurement: association by literature curation

Genes (34):
- LIPF (lipase F, gastric type)
- APOC3 (apolipoprotein C3)
- PNPLA4 (patatin like domain 4, phospholipase and triacylglycerol lipase)
- CD36 (CD36 molecule (CD36 blood group))
- APOA4 (apolipoprotein A4)
- PNLIP (pancreatic lipase)
- APOA1 (apolipoprotein A1)
- PLB1 (phospholipase B1)
- CEL (carboxyl ester lipase)
- APOE (apolipoprotein E)
- LPL (lipoprotein lipase)
- LIPG (lipase G, endothelial type)
- PNPLA3 (patatin like domain 3, 1-acylglycerol-3-phosphate O-acyltransferase)
- APOB (apolipoprotein B)
- P4HB (prolyl 4-hydroxylase subunit beta)
- LIPA (lipase A, lysosomal acid type)
- DGAT2 (diacylglycerol O-acyltransferase 2)
- PNLIPRP1 (pancreatic lipase related protein 1)
- MGLL (monoglyceride lipase)
- DGAT1 (diacylglycerol O-acyltransferase 1)
- MOGAT1 (monoacylglycerol O-acyltransferase 1)
- CPT2 (carnitine palmitoyltransferase 2)
- MTTP (microsomal triglyceride transfer protein)
- MOGAT3 (monoacylglycerol O-acyltransferase 3)
- MOGAT2 (monoacylglycerol O-acyltransferase 2)
- LIPE (lipase E, hormone sensitive type)
- APOA5 (apolipoprotein A5)
- PNLIPRP2 (pancreatic lipase related protein 2 (gene/pseudogene))
- CES1 (carboxylesterase 1)
- SLC27A1 (solute carrier family 27 member 1)
- CPT1B (carnitine palmitoyltransferase 1B)
- CPT1A (carnitine palmitoyltransferase 1A)
- LIPC (lipase C, hepatic type)
- CETP (cholesteryl ester transfer protein)

Gene list: TG(20:5(5Z,8Z,11Z,14Z,17Z)/20:4(5Z,8Z,11Z,14Z)/22:6(4Z,7Z,10Z,13Z,16Z,19Z))
Link: http://www.hmdb.ca/metabolites/HMDB55763
